Harding ataxia
Homo sapiens, Enrichr library Rare Diseases AutoRIF Gene Lists

Set type: genes associated with a disease
Resource: https://amp.pharm.mssm.edu/geneshot/

Genes (21):
POLG, ATF4, GSS, ATM, ERG, EIF2B1, GAA, PTEN, ATXN7, MRE11, RAN, EIF2B2, APOB, CDKN1A, MT-ND5, PRKN, RNF168, TP53BP1, LRRK2, H2AX, ATR
